Organism: Homo sapiens
Source: Gene Ontology annotations
Aspect: molecular function
Further genes annotated only to more specific terms: 1889
Evidence codes: EXP inferred from experiment; IBA biological aspect of ancestor; IC inferred by curator; IDA direct assay; IEA electronic annotation; IMP mutant phenotype; IPI physical interaction; ISS sequence or structural similarity; NAS non-traceable author statement; TAS traceable author statement

Genes annotated directly (31):
- ACVR1C (activin A receptor type 1C): enables, IC PMID:12063393
- APEX1 (apurinic/apyrimidinic endodeoxyribonuclease 1): enables, IDA PMID:11286553
- CISD3 (CDGSH iron sulfur domain 3): enables, IDA PMID:29259115
- CPS1 (carbamoyl-phosphate synthase 1): enables, EXP (has input ChEBI:29103) PMID:26592762; IEA
- CPSF3 (cleavage and polyadenylation specific factor 3): enables, IMP PMID:30507380
- CSGALNACT1 (chondroitin sulfate N-acetylgalactosaminyltransferase 1): enables, NAS PMID:12163485
- DPM1 (dolichyl-phosphate mannosyltransferase subunit 1, catalytic): enables, ISS
- F9 (coagulation factor IX): enables, EXP PMID:14722079
- FBP1 (fructose-bisphosphatase 1): enables, IMP PMID:8387495
- HMGCL (3-hydroxy-3-methylglutaryl-CoA lyase): enables, IDA PMID:16330550
- HMGCLL1 (3-hydroxy-3-methylglutaryl-CoA lyase like 1): enables, TAS PMID:22865860; ISS
- HRG (histidine rich glycoprotein): enables, IDA PMID:678554
- HSPE1 (heat shock protein family E (Hsp10) member 1): enables, IBA
- IGFBP3 (insulin like growth factor binding protein 3): enables, NAS PMID:14576163
- LMAN1 (lectin, mannose binding 1): enables, EXP PMID:24498414
- MBLAC1 (metallo-beta-lactamase domain containing 1): enables, IDA PMID:30507380
- MT1X (metallothionein 1X): enables, TAS PMID:9074634; IEA; IBA
- NOAZFP (nucleolar atypical zinc finger): enables, NAS PMID:10593942
- PAPOLG (poly(A) polymerase gamma): enables, IDA PMID:24076191
- PIR (pirin): enables, IDA PMID:20711196
- PLOD3 (procollagen-lysine,2-oxoglutarate 5-dioxygenase 3): enables, EXP (has input ChEBI:29033; has input ChEBI:29035) PMID:30089812
- POSTN (periostin): enables, IDA PMID:18450759
- RAG1 (recombination activating 1): enables, IEA; ISS
- RPE (ribulose-5-phosphate-3-epimerase): enables, IDA PMID:20923965; IBA
- RPEL1 (ribulose-5-phosphate-3-epimerase like 1): enables, IBA
- RTN4 (reticulon 4): enables, EXP PMID:15317586
- SLC39A4 (solute carrier family 39 member 4): enables, EXP PMID:30793391
- SNN (stannin): enables, IDA PMID:16246365
- TESMIN (testis expressed metallothionein like protein): enables, NAS PMID:10191092
- TREX1 (three prime repair exonuclease 1): enables, NAS PMID:10391904
- TRIM27 (tripartite motif containing 27): enables, TAS PMID:3380101

Genes annotated directly: enables, IEA (218):
ZFYVE28 HERC2P3 LENG9 ZFYVE9 PRR3 ENDOD1 ZFYVE21 RNF207 AGMAT PRNP LNX1 WDFY3 TRIM64B ANKFY1 ATP7A ACP7 IMPDH1 NUP42 TRIM40 PARN PMPCB SMAP1 ALOX15 TOPORS ZC3H7A
ZFP36L2 PCLO ZC3H12D AOX1 ZC3H3 IDO2 TRIM15 PML METAP1 RNF20 LONRF3 UNKL ALOXE3 ENPP1 ZC3H18 DPH3P1 RNF112 MKRN4P U2AF1L4 PARP12 BRCA1 CPSF4 ATP7B RNF220 MMUT
MBNL3 RBM26 ZC3H7B SRR CARNS1 ZC3H8 METAP2 SOD1 POLB FGD1 ARIH2 ZFP36L1 IMPDH2 CBL FGD3 ZRSR2P1 RIMKLB HAAO TGFBR2 MIB2 ZC3H11B ZNF711 CCS TRIM71 RC3H1
TIPARP TRAF4 PLEKHF1 RBM27 SEC23IP MKRN1 NPEPL1 RNF213 ADHFE1 TRIM3 ZC3H13 EXOG RNF113B ZC3HAV1 IDE WDFY2 ZC3H11C FGD5 TRIM21 RUFY2 ZFYVE16 NUDT13 A0ABJ7H351 MKRN2 TRMT1
RC3H2 TRIM64 RNF113A LONRF1 ZC3H6 RNF180 FGD6 ZFX APIP RTEL1 ARG2 FGD2 DDHD2 ARIH1 TDO2 TRIM10 ZC3H14 MTR NUDT14 UNK HGS ZC3H12C HECTD1 ZC3H10 ZFYVE19
MOCS1 CAD RNF175 MKRN3 ALOX12 HELZ PCCA MCCC1 ZC3H4 RUFY1 ATOX1 SOD3 PLEKHF2 ALOX12B ALAD IDO1 TRAF2 UQCRC2 TRIM9 GLO1 PPP1R10 ENPP2 PITPNM3 ZFY UQCRC1
WDFY1 XDH ALOX15B ARMC1 DHX57 HERC2 NRDC PMPCA DUS3L PIKFYVE NUDT12 GART ACACA ZC3H15 ZRSR2 FYCO1 TRMT44 PITPNM2 ZGPAT RNF185 MBNL1 ENPP3 EXO1 ENDOG ZFP36
PC NT5E ZFYVE26 RIMKLA ARG1 LAP3 DTX4 BSN DDHD1 RBSN SOD2 HELZ2 TOE1 FGD4 RNF121 ZC3H12B RNF10 ZFYVE1 MBNL2 EEA1 DPH3 MTMR3 MTMR4 RBM22 METAP1D
ZMAT5 ZFYVE27 PITPNM1 PAN3 SUCLA2 PITRM1 ALOX5 CNOT4 ACACB U2AF1 TRIM65 ZC3H11A CPSF4L CBLB ITPK1 TRIM77 RNF40 MIB1

Genes annotated directly: enables, IEA; IBA (13):
MT1A, MT1B, MT1DP, MT1E, MT1F, MT1G, MT1H, MT1HL1, MT1L, MT1M, MT2A, MT3, MT4

Complexes and other annotated entities (8):
- Amyloid-beta protein 40 complex: enables, IPI PMID:26898943
- Amyloid-beta protein 40 oligomeric complex: enables, NAS PMID:26898943
- Amyloid-beta protein 40/42 complex: enables, IPI PMID:26898943
- Amyloid-beta protein 40/42 oligomeric complex: enables, NAS PMID:26898943
- Amyloid-beta protein 42 complex: enables, IPI PMID:26898943
- Amyloid-beta protein 42 oligomeric complex: enables, NAS PMID:26898943
- BRISC complex: enables, NAS PMID:31253574
- BRISC-SHMT2 complex: enables, IDA PMID:31253574

GO term: metal ion binding
Binding to a metal ion.
Identifier: GO:0046872
Synonyms: metal binding
Parent terms: is a cation binding
Child terms with annotated genes: magnesium ion binding (238); calcium ion binding (712); alkali metal ion binding (20); lead ion binding (3); metal chelating activity (1); transition metal ion binding (1142)
